Organism: Caenorhabditis elegans
Source: Alliance of Genome Resources curated wild-type expression

Genes expressed here (39):
- ceh-39 (Homeobox protein ceh-39): (L4 larva Ce, in situ reporter) PMID:32814896
- ceh-88 (Homeobox domain-containing protein): (L4 larva Ce, in situ reporter) PMID:32814896
- ceh-41 (Homeobox domain-containing protein): (L4 larva Ce, in situ reporter) PMID:32814896
- unc-9 (Innexin;Innexin unc-9): (Nematoda Life Stage, in situ reporter) PMID:19621339
- ceh-89 (Homeodomain-only protein): (L4 larva Ce, expression assay) PMID:32814896
- npr-1 (Neuropeptide receptor npr-1): (Nematoda Life Stage, in situ reporter) PMID:12410311; (Nematoda Life Stage, in situ reporter) PMID:19349961; 1 more
- hecw-1 (E3 ubiquitin-protein ligase hecw-1): (Nematoda Life Stage, in situ reporter) PMID:24098140
- cog-1 (Homeobox domain-containing protein): (Nematoda Life Stage, in situ reporter) PMID:12482710; (L4 larva Ce, in situ reporter) PMID:32814896
- lin-41 (Protein lin-41): (Nematoda Life Stage, expression assay) PMID:35622497
- unc-7 (Innexin;Innexin unc-7): (Nematoda Life Stage, in situ reporter) PMID:19621339
- odr-2 (Homolog of Odr-2 (Two);Protein quiver;Protein sleepless): (Nematoda Life Stage, in situ reporter) PMID:11139503
- glr-4 (GLutamate Receptor family (AMPA)): (Nematoda Life Stage, in situ reporter) PMID:33378642
- sox-3 (Transcription factor sox-3): (Nematoda Life Stage, RNA in situ) PMID:26153233
- ceh-58 (Homeobox domain-containing protein): (L4 larva Ce, expression assay) PMID:32814896
- ceh-30 (Homeobox protein ceh-30): (L4 larva Ce, in situ reporter) PMID:32814896
- ceh-100 (Homeobox domain-containing protein): (L4 larva Ce, expression assay) PMID:32814896
- ceh-48 (One cut domain family member): (L4 larva Ce, in situ reporter) PMID:32814896
- efn-2 (Ephrin RBD domain-containing protein): (Nematoda Life Stage, in situ reporter) PMID:23979582
- vab-8 (Kinesin-like protein vab-8): (Nematoda Life Stage, immunohistochemistry) PMID:9581759
- ceh-21 (Homeobox protein ceh-21): (L4 larva Ce, in situ reporter) PMID:32814896
- ceh-74 (Homeobox domain-containing protein): (L4 larva Ce, in situ reporter) PMID:32814896
- ceh-44 (Homeobox protein cut-like ceh-44): (L4 larva Ce, expression assay) PMID:32814896
- exc-7 (RRM domain-containing protein): (newly molted young adult hermaphrodite Ce, expression assay) PMID:32550450
- vab-3 (Paired box protein 6 homolog): (L4 larva Ce, in situ reporter) PMID:32814896
- lim-4 (LIM/homeobox protein lim-4): (larva Ce, in situ reporter) PMID:26305787; (L4 larva Ce, in situ reporter) PMID:32814896; 2 more
- nlp-49 (Neuropeptide-Like Protein): (Nematoda Life Stage, in situ reporter) PMID:30201834
- flp-12 (FMRF-Like Peptide): (Nematoda Life Stage, in situ reporter) PMID:33378642; (Nematoda Life Stage, in situ reporter) PMID:15236235; 1 more
- unc-17 (Vesicular acetylcholine transporter unc-17): (Nematoda Life Stage, in situ reporter) PMID:26705699
- ceh-18 (Homeobox protein ceh-18;POU domain protein): (L4 larva Ce, in situ reporter) PMID:32814896
- acr-2 (Acetylcholine receptor subunit beta-type acr-2): (Nematoda Life Stage, in situ reporter) PMID:33378642
- zfh-2 (Zinc Finger and Homeobox;Zinc finger homeobox protein 4;Zinc finger protein): (L4 larva Ce, expression assay) PMID:32814896
- ser-2 (G-protein coupled receptors family 1 profile domain-containing protein;Tyramine receptor Ser-2): (Nematoda Life Stage, in situ reporter) PMID:33378642
- cho-1 (High-affinity choline transporter 1): (Nematoda Life Stage, in situ reporter) PMID:26705699; (Nematoda Life Stage, in situ reporter) PMID:33378642
- ceh-24 (Homeobox protein ceh-24): (Nematoda Life Stage, in situ reporter) PMID:28244369; (Nematoda Life Stage, in situ reporter) PMID:33378642; 2 more
- lad-2 (Ig-like domain-containing protein;Neuroglian): (Nematoda Life Stage, in situ reporter) PMID:33378642
- unc-42 (Homeobox protein unc-42): (Nematoda Life Stage, immunohistochemistry) PMID:10207148; (Nematoda Life Stage, in situ reporter) PMID:26705699
- unc-8 (Degenerin unc-8): (Nematoda Life Stage, in situ reporter) PMID:33378642
- ceh-38 (Homeobox protein ceh-38;One cut domain family member): (L4 larva Ce, in situ reporter) PMID:32814896
- ceh-82 (Homeobox domain-containing protein): (L4 larva Ce, in situ reporter) PMID:32814896

Structure: SMBDR
Ring motor neuron/interneuron, has a posteriorly direct ed process that runs sublaterally
Identifier: WBbt:0004975
Parent terms: is a SMB; is a head neuron; is a embryonic cell; part of ventral ganglion (ant)
